# Somitogenesis In The Context Of Spondylocostal Dysostosis WP4785

Organism: Homo sapiens
Source: Enrichr library WikiPathway 2023 Human
Set type: genes taking part in a curated pathway
Resource: https://www.wikipathways.org/

Genes (9):
NOTCH1, RIPPLY2, MESP2, TBX6, EPHA4, DLL3, LFNG, HES7, DLL1
